Organism: Homo sapiens
Source: Gene Ontology annotations
Aspect: molecular function
Evidence codes: EXP inferred from experiment; IEA electronic annotation

Genes annotated directly (2):
- ALDH3A2: enables, EXP PMID:18035827; EXP PMID:22633490; EXP PMID:25047030; EXP PMID:9133646; 2 more
- ALDH9A1: enables, IEA

Further genes annotated to more specific terms (9):
ADH4 ADH5 ALDH1A1 ALDH1B1 ALDH2 ALDH3A1 ALDH3B1 ALDH3B2 ALDH7A1

GO term: fatty aldehyde dehydrogenase (NAD+) activity
Catalysis of the reaction: a fatty aldehyde + H2O + NAD+ = a fatty acid + 2 H+ + NADH.
Identifier: GO:0102673
Synonyms: fatty aldehyde dehydrogenase activity
Parent terms: is a aldehyde dehydrogenase (NAD+) activity
Child terms with annotated genes: long-chain fatty aldehyde dehydrogenase (NAD+) activity (5); medium-chain fatty aldehyde dehydrogenase (NAD+) activity (9)
